GO term: calcium ion import across plasma membrane
Species: Mus musculus
Database: Gene Ontology annotations
Description: The directed movement of calcium ions from outside of a cell, across the plasma membrane and into the cytosol.
Identifier: GO:0098703
Synonyms: calcium ion import into cell; calcium ion uptake into cell
Parent terms: is a calcium ion import; is a calcium ion transmembrane import into cytosol; is a inorganic cation import across plasma membrane; is a calcium ion import into cytosol
Aspect: biological process
Evidence codes: IBA biological aspect of ancestor; IDA direct assay; IEA electronic annotation; IMP mutant phenotype; ISO sequence orthology; ISS sequence or structural similarity

Genes annotated directly (11):
- Trpv5 (transient receptor potential cation channel, subfamily V, member 5): involved in, ISS; IBA; IEA; ISO
- Slc24a2 (solute carrier family 24 (sodium/potassium/calcium exchanger), member 2): involved in, ISO
- Trpv1 (transient receptor potential cation channel, subfamily V, member 1): involved in, ISS; IBA; ISO; IEA
- Slc8a2 (solute carrier family 8 (sodium/calcium exchanger), member 2): involved in, ISO
- Slc24a4 (solute carrier family 24 (sodium/potassium/calcium exchanger), member 4): involved in, IDA PMID:27093457
- Trpm1 (transient receptor potential cation channel, subfamily M, member 1): involved in, ISS; ISO
- Cacna1c (calcium channel, voltage-dependent, L type, alpha 1C subunit): acts upstream of or within, IDA (occurs in cardiac muscle cell) PMID:32109384 | involved in, IBA
- Trpm2 (transient receptor potential cation channel, subfamily M, member 2): involved in, IMP PMID:21753080; ISO; IEA
- Slc8a3 (solute carrier family 8 (sodium/calcium exchanger), member 3): involved in, ISO; IEA
- Trpv6 (transient receptor potential cation channel, subfamily V, member 6): involved in, IMP PMID:22878123; ISS; IBA; ISO; 1 more
- Pawr (pro-apoptotic WT1 regulator): involved in, ISO

Genes annotated directly: involved in, IBA (9):
Cacna1a Cacna1b Cacna1d Cacna1e Cacna1f Cacna1s Trpv2 Trpv3 Trpv4
